lysosomal protein catabolic process
Gallus gallus, Gene Ontology annotations

Any cellular protein catabolic process that takes place in a lysosome.

Identifier: GO:1905146
Synonyms: cellular protein breakdown in lysosome; cellular protein catabolic process in lysosome; cellular protein catabolism in lysosome; cellular protein degradation in lysosome; lysosomal protein catabolism; lysosomal protein degradation
Parent terms: is a protein catabolic process in the vacuole
Aspect: biological process
Evidence codes: IBA biological aspect of ancestor; IEA electronic annotation; ISS sequence or structural similarity

Genes annotated directly (2):
- LAMP2 (lysosomal associated membrane protein 2): involved in, IEA; ISS
- TPP1 (tripeptidyl peptidase 1): involved in, IBA

Genes annotated directly: involved in, IEA (7):
CST7, CTSH, PLBD1, SMURF2, SORL1, TMEM199, VPS13A
